SH3GL1 (Homo sapiens): relations recorded in curated interaction databases

SH3GL1 interacts with AAGAB (IntAct) [PMID 28877994]; AAK1 (IntAct) [PMID 28877994]; AARSD1 (BioGRID) [PMID 22863883]; AASDHPPT (IntAct) [PMID 28877994]; ABLIM1 (IntAct) [PMID 28877994]; ACAA1 (IntAct) [PMID 28877994]; ACAT1 (IntAct) [PMID 28877994]; ACLY (IntAct) [PMID 28877994]; ACTC1 (IntAct) [PMID 28877994]; ACTG1 (IntAct) [PMID 28877994]; ACTL8 (IntAct) [PMID 28877994]; ACTN1 (IntAct) [PMID 28877994]; ACTN4 (IntAct) [PMID 28877994]; ACTR1A (IntAct) [PMID 28877994]; ACTR2 (IntAct/BioGRID) [PMID 22863883, 28877994]; ACTR3 (IntAct/BioGRID) [PMID 22863883, 28877994]; ADA (IntAct) [PMID 28877994]; ADAM10 (IntAct) [PMID 25036101]; ADD1 (IntAct) [PMID 28877994]; ADD3 (IntAct) [PMID 28877994]; ADRA2A (IntAct/DIP) [PMID 25517094]; ADRA2B (IntAct/DIP) [PMID 25517094]; ADRB3 (IntAct/DIP) [PMID 25517094]; ADRM1 (IntAct) [PMID 28877994]; AGO2 (IntAct) [PMID 28877994].
SH3GL1 interacts with AHCY (IntAct) [PMID 28877994]; AHNAK (IntAct) [PMID 28877994]; AHSA1 (IntAct) [PMID 28877994]; AIMP1 (IntAct) [PMID 28877994]; AIMP2 (IntAct) [PMID 28877994]; ALDOA (IntAct) [PMID 28877994]; ALPG (IntAct) [PMID 28877994]; ALPI (IntAct) [PMID 28877994]; ANGPTL2 (BioGRID) [PMID 33961781]; ANP32B (BioGRID) [PMID 22863883]; ANXA2 (IntAct) [PMID 28877994]; ANXA7 (IntAct) [PMID 28877994]; AP1B1 (IntAct) [PMID 28877994]; AP1G1 (IntAct) [PMID 28877994]; AP1M1 (IntAct) [PMID 28877994]; AP1M2 (IntAct) [PMID 28877994]; AP2A1 (IntAct) [PMID 28877994]; AP2A2 (IntAct) [PMID 28877994]; AP2B1 (IntAct) [PMID 28877994]; AP2M1 (IntAct) [PMID 28877994]; APOBEC3F (IntAct) [PMID 28877994]; APOE (IntAct) [PMID 28877994]; ARFGAP1 (IntAct) [PMID 28877994]; ARHGAP1 (IntAct/BioGRID) [PMID 32296183]; ARHGAP8 (BIND/IntAct/BioGRID/HPRD) [PMID 15944398, 26186194, 28514442, 32296183].
SH3GL1 interacts with ARPC1A (IntAct/BioGRID) [PMID 22863883, 28877994]; ARPC1B (IntAct) [PMID 28877994]; ARPC2 (IntAct/BioGRID) [PMID 22863883, 28877994]; ARPC4 (BioGRID) [PMID 22863883]; ARPC5 (BioGRID) [PMID 22863883]; ARPC5L (BioGRID) [PMID 22863883]; ASH2L (IntAct) [PMID 28877994]; ATP1A1 (IntAct) [PMID 28877994]; ATP1B3 (IntAct) [PMID 28877994]; ATP6AP1 (IntAct) [PMID 28877994]; ATP6V0A1 (IntAct) [PMID 28877994]; ATP6V0D1 (IntAct) [PMID 28877994]; ATP6V1A (IntAct) [PMID 28877994]; ATP6V1C1 (IntAct) [PMID 28877994]; ATXN2L (IntAct) [PMID 28877994]; AURKA (IntAct/BioGRID) [PMID 26186194, 28514442, 28877994, 32989298, 33961781]; AXIN1 (IntAct/HPRD) [PMID 16169070]; AZU1 (IntAct/BioGRID) [PMID 26186194, 28514442, 33961781]; B3GAT1 (IntAct/BioGRID) [PMID 21988832]; BAG1 (BioGRID) [PMID 22863883]; BAG5 (IntAct) [PMID 28877994]; BAP1 (BioGRID) [PMID 35446349]; BASP1 (IntAct) [PMID 28877994]; BICD1 (BioGRID) [PMID 28718761]; BICD2 (BioGRID) [PMID 28718761].
SH3GL1 interacts with BIN1 (IntAct) [PMID 28877994]; BMP2K (IntAct) [PMID 28877994]; BOD1L1 (IntAct) [PMID 28877994]; BRD4 (BioGRID) [PMID 31239290]; BST2 (IntAct) [PMID 28877994]; BUB3 (IntAct) [PMID 28877994]; BZW1 (IntAct) [PMID 28877994]; C10orf88 (IntAct) [PMID 28877994]; C1QBP (IntAct) [PMID 28877994]; C1orf198 (IntAct) [PMID 28877994]; C1orf35 (IntAct) [PMID 28877994]; C8G (IntAct/BioGRID) [PMID 28514442, 33961781]; CADM1 (IntAct) [PMID 28877994]; CALCOCO1 (IntAct) [PMID 28877994]; CALCOCO2 (IntAct) [PMID 28877994]; CALD1 (IntAct) [PMID 28877994]; CALM1 (BioGRID) [PMID 27093085]; CALM2 (BioGRID) [PMID 27093085]; CALM3 (BioGRID) [PMID 27093085]; CALR (IntAct/BioGRID) [PMID 22863883, 28877994]; CALU (BioGRID) [PMID 22863883]; CAPRIN1 (IntAct) [PMID 28877994]; CAPZA1 (IntAct) [PMID 28877994]; CAPZA2 (IntAct) [PMID 28877994]; CASK (IntAct) [PMID 28877994].
SH3GL1 interacts with CCAR2 (IntAct) [PMID 28877994]; CCDC50 (IntAct/BioGRID) [PMID 32296183]; CCNY (IntAct) [PMID 28877994]; CCR1 (BioGRID) [PMID 33961781]; CCT3 (IntAct) [PMID 28877994]; CCT5 (IntAct) [PMID 28877994]; CCT6A (IntAct) [PMID 28877994]; CCT8 (IntAct) [PMID 28877994]; CD2AP (IntAct) [PMID 28877994]; CD55 (IntAct) [PMID 28877994]; CDCA3 (IntAct) [PMID 28877994]; CDH1 (IntAct/BioGRID) [PMID 25468996, 28877994]; CEBPA (IntAct) [PMID 28877994]; CFL1 (IntAct) [PMID 28877994]; CFTR (IntAct) [PMID 36012204]; CGAS (BioGRID) [PMID 30471916]; CGN (IntAct) [PMID 28877994]; CHMP4B (IntAct) [PMID 28877994]; CHORDC1 (IntAct) [PMID 28877994]; CHRM2 (IntAct/DIP) [PMID 25517094]; CHRM4 (IntAct/DIP) [PMID 25517094]; CIAO1 (IntAct) [PMID 28877994]; CIAPIN1 (IntAct) [PMID 28877994]; CKAP4 (IntAct) [PMID 28877994]; CKB (IntAct) [PMID 28877994].
SH3GL1 interacts with CLDND1 (IntAct) [PMID 28877994]; CLINT1 (IntAct) [PMID 28877994]; CLNS1A (IntAct) [PMID 28877994]; CLTA (IntAct) [PMID 28877994]; CLTB (IntAct) [PMID 28877994]; CLTC (IntAct) [PMID 28877994]; CLU (IntAct) [PMID 28877994]; CMAS (IntAct) [PMID 28877994]; CMTM5 (IntAct/BioGRID) [PMID 32296183]; CNN2 (IntAct) [PMID 28877994]; CNN3 (IntAct) [PMID 28877994]; CNP (IntAct) [PMID 28877994]; CNTN4 (IntAct) [PMID 28877994]; COBL (IntAct) [PMID 28877994]; COBLL1 (IntAct) [PMID 28877994]; COPG1 (IntAct) [PMID 28877994]; COPS3 (IntAct) [PMID 28877994]; COPS4 (IntAct) [PMID 28877994]; CORO1B (IntAct) [PMID 28877994]; CORO1C (IntAct) [PMID 28877994]; CPNE1 (IntAct) [PMID 28877994]; CPSF3 (IntAct) [PMID 28877994]; CRACD (IntAct) [PMID 28877994]; CREBBP (BioGRID/HPRD) [PMID 15752756, 17891136]; CRKL (IntAct) [PMID 28877994].
SH3GL1 interacts with CRTAP (BioGRID) [PMID 22863883]; CSNK1A1 (IntAct/BioGRID) [PMID 27684187, 28877994]; CSNK1D (IntAct) [PMID 28877994]; CSNK1G3 (IntAct) [PMID 28877994]; CSNK2A1 (IntAct) [PMID 28877994]; CTNNA1 (IntAct) [PMID 28877994]; CTNNB1 (IntAct) [PMID 28877994]; CTNND1 (IntAct) [PMID 28877994]; CTTN (IntAct) [PMID 28877994]; CXADR (IntAct) [PMID 28877994]; CXXC1 (IntAct) [PMID 28877994]; CYB561A3 (BioGRID) [PMID 23146885]; DAB2 (IntAct) [PMID 28877994]; DBN1 (IntAct) [PMID 28877994]; DCAF15 (BioGRID) [PMID 31452512]; DCAF7 (IntAct) [PMID 28877994]; DCP1A (IntAct) [PMID 28877994]; DCP1B (IntAct) [PMID 28877994]; DCUN1D3 (IntAct) [PMID 28877994]; DDX1 (IntAct) [PMID 28877994]; DDX17 (IntAct) [PMID 28877994]; DDX20 (IntAct) [PMID 28877994]; DDX21 (IntAct) [PMID 28877994]; DDX3X (IntAct) [PMID 28877994]; DDX41 (IntAct) [PMID 28877994].
SH3GL1 interacts with DDX42 (IntAct) [PMID 28877994]; DDX5 (IntAct) [PMID 28877994]; DDX6 (IntAct) [PMID 28877994]; DENND1A (IntAct) [PMID 28877994]; DHCR7 (IntAct) [PMID 28877994]; DHPS (IntAct) [PMID 28877994]; DHX15 (IntAct) [PMID 28877994]; DICER1 (IntAct) [PMID 28877994]; DLG1 (IntAct) [PMID 28877994]; DLST (IntAct) [PMID 28877994]; DNAJA1 (IntAct) [PMID 28877994]; DNAJA2 (IntAct) [PMID 28877994]; DNAJA3 (IntAct) [PMID 28877994]; DNAJB1 (IntAct) [PMID 28877994]; DNAJB11 (IntAct) [PMID 28877994]; DNAJB12 (IntAct) [PMID 28877994]; DNAJB2 (IntAct) [PMID 28877994]; DNAJB6 (BioGRID) [PMID 33961781]; DNM1 (IntAct/BioGRID/HPRD) [PMID 9238017, 10542231, 10764144]; DNM1L (IntAct/DIP/BioGRID) [PMID 18330356]; DNM2 (IntAct) [PMID 10542231]; DNM3 (IntAct) [PMID 10542231]; DNMBP (IntAct) [PMID 28877994]; DPP4 (IntAct) [PMID 28877994]; DPPA4 (IntAct/BioGRID/HPRD) [PMID 16169070, 21516116, 21900206, 25416956, 26186194, 26687479 and 3 more].
SH3GL1 interacts with DPYSL4 (IntAct/BioGRID) [PMID 21900206]; DRD3 (IntAct/DIP) [PMID 25517094]; DRG1 (IntAct) [PMID 28877994]; DSG2 (IntAct) [PMID 28877994]; DSP (IntAct) [PMID 28877994]; DYNC1LI2 (BioGRID) [PMID 28718761]; E2F4 (BioGRID) [PMID 35253629]; EDC3 (IntAct) [PMID 28877994]; EDC4 (IntAct) [PMID 28877994]; EEF1A1 (IntAct) [PMID 28877994]; EEF1D (IntAct) [PMID 28877994]; EEF1G (IntAct) [PMID 28877994]; EEF2 (IntAct) [PMID 28877994]; EEIG1 (IntAct/BioGRID) [PMID 25416956, 32296183]; EFTUD2 (BioGRID) [PMID 28515276]; EHD1 (IntAct) [PMID 28877994]; EIF2S1 (IntAct) [PMID 28877994]; EIF3A (IntAct) [PMID 28877994]; EIF3B (IntAct) [PMID 28877994]; EIF3D (IntAct) [PMID 28877994]; EIF3G (IntAct) [PMID 28877994]; EIF3H (IntAct) [PMID 28877994]; EIF3I (IntAct) [PMID 28877994]; EIF3J (IntAct) [PMID 28877994]; EIF3M (IntAct) [PMID 28877994].
SH3GL1 interacts with EIF4A1 (IntAct) [PMID 28877994]; EIF4A3 (IntAct) [PMID 28877994]; EIF4B (IntAct) [PMID 28877994]; EIF4ENIF1 (IntAct) [PMID 28877994]; ELAVL1 (IntAct) [PMID 28877994]; EMD (IntAct) [PMID 28877994]; EML4 (IntAct/BioGRID) [PMID 28877994, 35271311]; EMP2 (IntAct) [PMID 28877994]; EPB41L1 (IntAct) [PMID 28877994]; EPB41L2 (IntAct) [PMID 28877994]; EPB41L5 (IntAct) [PMID 28877994]; EPCAM (IntAct) [PMID 28877994]; EPN1 (IntAct) [PMID 28877994]; EPN3 (IntAct) [PMID 28877994]; EPRS1 (IntAct) [PMID 28877994]; EPS15 (IntAct) [PMID 28877994]; EPS15L1 (IntAct) [PMID 28877994]; EPS8L2 (IntAct) [PMID 28877994]; EPSTI1 (IntAct) [PMID 28877994]; ERAL1 (IntAct) [PMID 28877994]; ERLIN1 (IntAct) [PMID 28877994]; ERLIN2 (IntAct) [PMID 28877994]; ERP44 (IntAct) [PMID 28877994]; EWSR1 (BioGRID) [PMID 24999758]; EXOSC7 (IntAct) [PMID 28877994].
SH3GL1 interacts with EXOSC8 (IntAct) [PMID 28877994]; EZR (IntAct) [PMID 28877994]; FAM221A (IntAct) [PMID 28877994]; FARP1 (IntAct) [PMID 28877994]; FASN (IntAct) [PMID 28877994]; FBXO22 (IntAct) [PMID 28877994]; FBXO32 (BioGRID) [PMID 27720640]; FCHO2 (IntAct) [PMID 28877994]; FDFT1 (IntAct) [PMID 28877994]; FGFR1 (IntAct/BioGRID) [PMID 35384245]; FH (IntAct) [PMID 28877994]; FLII (IntAct) [PMID 28877994]; FLNA (IntAct) [PMID 28877994]; FLOT1 (IntAct) [PMID 28877994]; FLOT2 (IntAct) [PMID 28877994]; FMNL2 (IntAct) [PMID 28877994]; FMR1 (IntAct) [PMID 28877994]; FN3K (IntAct) [PMID 28877994]; FOLR1 (IntAct) [PMID 28877994]; FUBP1 (BioGRID) [PMID 22863883]; FUS (IntAct) [PMID 28877994]; FXR1 (IntAct) [PMID 28877994]; G3BP1 (IntAct) [PMID 28877994]; G3BP2 (IntAct) [PMID 28877994]; GAK (IntAct) [PMID 28877994].
SH3GL1 interacts with GANAB (IntAct/BioGRID) [PMID 28877994, 35831314]; GAPDH (IntAct) [PMID 28877994]; GBF1 (BioGRID) [PMID 31519766]; GDI2 (IntAct) [PMID 28877994]; GEMIN2 (IntAct) [PMID 28877994]; GEMIN4 (IntAct) [PMID 28877994]; GEMIN5 (IntAct) [PMID 28877994]; GEMIN8 (IntAct) [PMID 28877994]; GGH (IntAct) [PMID 28877994]; GIPC1 (IntAct) [PMID 28877994]; GJA1 (IntAct) [PMID 28877994]; GLDC (IntAct) [PMID 28877994]; GLG1 (IntAct) [PMID 28877994]; GLRX3 (IntAct/BioGRID) [PMID 28877994, 35271311]; GNA11 (IntAct) [PMID 28877994]; GNA13 (IntAct) [PMID 28877994]; GNAI2 (IntAct) [PMID 28877994]; GNAI3 (IntAct) [PMID 28877994]; GNAQ (IntAct) [PMID 28877994]; GNAS (IntAct) [PMID 28877994]; GNB1 (IntAct) [PMID 28877994]; GNB2 (IntAct) [PMID 28877994]; GNPDA1 (IntAct) [PMID 28877994]; GPC1 (IntAct) [PMID 28877994]; GPC3 (IntAct) [PMID 28877994].
SH3GL1 interacts with GPKOW (IntAct/BioGRID) [PMID 21516116, 25416956, 32296183]; GPRC5A (IntAct) [PMID 28877994]; GPRC5C (IntAct) [PMID 28877994]; GPX7 (IntAct/BioGRID) [PMID 28514442, 33961781]; GSN (IntAct) [PMID 28877994]; GTF2E1 (BioGRID) [PMID 22863883]; GTF2F2 (BioGRID) [PMID 22863883]; GTF2I (IntAct) [PMID 28877994]; GULP1 (IntAct) [PMID 28877994]; H1-2 (IntAct) [PMID 28877994]; H1-5 (IntAct) [PMID 28877994]; HADHA (IntAct) [PMID 28877994]; HADHB (IntAct) [PMID 28877994]; HCFC1 (IntAct) [PMID 28877994]; HDLBP (IntAct) [PMID 28877994]; HELZ (IntAct) [PMID 28877994]; HIP1 (IntAct) [PMID 28877994]; HLA-A (IntAct) [PMID 28877994]; HNRNPA0 (IntAct) [PMID 28877994]; HNRNPA1 (IntAct) [PMID 28877994]; HNRNPA2B1 (IntAct) [PMID 28877994]; HNRNPA3 (IntAct) [PMID 28877994]; HNRNPAB (IntAct) [PMID 28877994]; HNRNPC (IntAct) [PMID 28877994]; HNRNPD (IntAct) [PMID 28877994].
SH3GL1 interacts with HNRNPDL (IntAct) [PMID 28877994]; HNRNPF (IntAct) [PMID 28877994]; HNRNPH3 (IntAct) [PMID 28877994]; HNRNPK (IntAct/BioGRID) [PMID 28877994, 35271311]; HNRNPL (IntAct) [PMID 28877994]; HNRNPM (IntAct) [PMID 28877994]; HNRNPU (BioGRID) [PMID 35831314]; HRAS (BioGRID) [PMID 30442762]; HRH1 (IntAct/DIP) [PMID 25517094]; HRH3 (IntAct/DIP) [PMID 25517094]; HSD17B4 (IntAct) [PMID 28877994]; HSDL2 (IntAct) [PMID 28877994]; HSP90AA1 (IntAct) [PMID 28877994]; HSP90AB1 (IntAct) [PMID 28877994]; HSP90B1 (IntAct) [PMID 28877994]; HSPA1A (IntAct) [PMID 28877994]; HSPA1B (IntAct) [PMID 28877994]; HSPA5 (IntAct) [PMID 28877994]; HSPA8 (IntAct/BioGRID) [PMID 28877994, 32687490]; HSPA9 (IntAct) [PMID 28877994]; HSPBP1 (IntAct) [PMID 28877994]; HSPD1 (IntAct) [PMID 28877994]; HSPH1 (IntAct) [PMID 28877994]; HTT (IntAct) [PMID 32814053]; HYCC1 (IntAct) [PMID 28877994].
SH3GL1 interacts with IARS1 (IntAct) [PMID 28877994]; IDH1 (IntAct) [PMID 28877994]; IGF2BP1 (IntAct) [PMID 28877994]; IGF2BP2 (IntAct) [PMID 28877994]; IGF2BP3 (IntAct) [PMID 28877994]; ILF2 (IntAct) [PMID 28877994]; INPP5A (IntAct) [PMID 28877994]; IQGAP1 (IntAct) [PMID 28877994]; ITCH (BioGRID) [PMID 28235806]; ITM2B (IntAct) [PMID 28877994]; ITSN2 (BioGRID) [PMID 22558309]; JUP (IntAct) [PMID 28877994]; KCTD3 (IntAct) [PMID 28877994]; KHDRBS1 (IntAct/BioGRID) [PMID 17891136, 28877994]; KHSRP (IntAct) [PMID 28877994]; KIF5B (IntAct) [PMID 28877994]; KIFBP (BioGRID) [PMID 22863883]; KIN (IntAct) [PMID 28877994]; KPNA1 (IntAct) [PMID 28877994]; KPNA3 (IntAct) [PMID 28877994]; KPNB1 (IntAct) [PMID 28877994]; LACTB (IntAct) [PMID 28877994]; LAD1 (IntAct) [PMID 28877994]; LAMTOR1 (BioGRID) [PMID 34079125]; LAP3 (BioGRID) [PMID 22863883].
SH3GL1 interacts with LARP1 (IntAct) [PMID 28877994]; LASP1 (IntAct) [PMID 28877994]; LDHA (IntAct) [PMID 28877994]; LDHB (IntAct) [PMID 28877994]; LGALS8 (IntAct) [PMID 28877994]; LIMA1 (IntAct) [PMID 28877994]; LIMCH1 (IntAct) [PMID 28877994]; LMNA (IntAct) [PMID 28877994]; LMNB1 (IntAct) [PMID 28877994]; LMO7 (IntAct) [PMID 28877994]; LRPAP1 (IntAct) [PMID 28877994]; LRPPRC (IntAct) [PMID 28877994]; LRRC59 (IntAct) [PMID 28877994]; LRRK2 (IntAct/BioGRID) [PMID 22998870, 31046837]; LSM11 (IntAct) [PMID 28877994]; LSM14A (IntAct) [PMID 28877994]; LUZP1 (IntAct) [PMID 28877994]; MAL2 (IntAct/BioGRID) [PMID 25416956, 32296183]; MALSU1 (IntAct) [PMID 28877994]; MAP4 (IntAct) [PMID 28877994]; MAP4K3 (BioGRID) [PMID 32640226]; MAP4K5 (BioGRID) [PMID 32640226]; MAP7D2 (IntAct/BioGRID) [PMID 28877994, 33961781]; MAPK1 (IntAct) [PMID 28877994]; MAPK14 (IntAct) [PMID 28877994].
SH3GL1 interacts with MARCKS (IntAct) [PMID 28877994]; MARCKSL1 (IntAct) [PMID 28877994]; MATR3 (IntAct) [PMID 28877994]; MBNL1 (BioGRID) [PMID 33961781]; MCM3 (IntAct) [PMID 28877994]; MCM5 (IntAct) [PMID 28877994]; MCM7 (BioGRID) [PMID 35831314]; MDH1 (IntAct) [PMID 28877994]; MDH2 (IntAct) [PMID 28877994]; MED4 (IntAct) [PMID 28877994]; MFGE8 (IntAct) [PMID 28877994]; MICALL1 (IntAct/BioGRID) [PMID 28877994, 33961781]; MISP (IntAct) [PMID 28877994]; MOCOS (IntAct) [PMID 28877994]; MOV10 (IntAct) [PMID 28877994]; MPRIP (IntAct) [PMID 28877994]; MSI2 (IntAct) [PMID 28877994]; MTA1 (IntAct/BioGRID) [PMID 25416956, 32296183]; MTUS1 (IntAct) [PMID 28877994]; MTUS2 (IntAct) [PMID 28877994]; MVP (IntAct) [PMID 28877994]; MYC (BioGRID) [PMID 36424410]; MYH9 (IntAct) [PMID 28877994]; MYL12B (IntAct) [PMID 28877994]; MYL6 (IntAct) [PMID 28877994].
SH3GL1 interacts with MYO18A (IntAct) [PMID 28877994]; MYO1B (IntAct) [PMID 28877994]; MYO1D (IntAct) [PMID 28877994]; MYO6 (IntAct) [PMID 28877994]; MYOF (IntAct) [PMID 28877994]; NAA40 (BioGRID) [PMID 33916271]; NACA (IntAct) [PMID 28877994]; NAGK (IntAct) [PMID 28877994]; NAP1L1 (IntAct) [PMID 28877994]; NAPA (IntAct) [PMID 28877994]; NAPG (IntAct) [PMID 28877994]; NCBP1 (IntAct) [PMID 28877994]; NCF1 (IntAct/BioGRID) [PMID 30833792]; NCL (IntAct) [PMID 28877994]; NDE1 (IntAct) [PMID 28877994]; NDUFS2 (IntAct) [PMID 28877994]; NECAP1 (IntAct) [PMID 28877994]; NF2 (BioGRID) [PMID 26549023]; NHERF2 (IntAct) [PMID 28877994]; NIF3L1 (BioGRID) [PMID 22863883]; NPM1 (IntAct) [PMID 28877994]; NSF (IntAct) [PMID 28877994]; NSUN2 (BioGRID) [PMID 22863883]; NTNG1 (BioGRID) [PMID 33961781]; NTRK3 (IntAct/BioGRID) [PMID 35384245].
SH3GL1 interacts with NUDC (IntAct) [PMID 28877994]; NUFIP2 (IntAct) [PMID 28877994]; NUMB (IntAct) [PMID 28877994]; NUTM2F (BioGRID) [PMID 32296183]; NWD1 (IntAct) [PMID 28877994]; OAS1 (IntAct) [PMID 28877994]; OAT (IntAct) [PMID 28877994]; OCLN (IntAct) [PMID 28877994]; OCRL (IntAct) [PMID 28877994]; OGT (IntAct) [PMID 28877994]; OLA1 (IntAct) [PMID 28877994]; OSBPL8 (IntAct) [PMID 28877994]; OTUB1 (IntAct) [PMID 26752685]; P4HB (IntAct) [PMID 28877994]; PA2G4 (IntAct) [PMID 28877994]; PABPC1 (IntAct) [PMID 28877994]; PACSIN2 (IntAct) [PMID 28877994]; PAICS (IntAct) [PMID 28877994]; PALM (IntAct) [PMID 28877994]; PALM2AKAP2 (IntAct) [PMID 28877994]; PALM3 (IntAct) [PMID 28877994]; PALS1 (IntAct) [PMID 28877994]; PATL1 (IntAct) [PMID 28877994]; PAWR (IntAct) [PMID 28877994]; PBXIP1 (IntAct) [PMID 28877994].
SH3GL1 interacts with PCBP1 (IntAct) [PMID 28877994]; PCBP2 (IntAct) [PMID 28877994]; PCNA (IntAct) [PMID 28877994]; PCYT1A (IntAct) [PMID 28877994]; PDCD6IP (IntAct/DIP/BioGRID/HPRD) [PMID 12034747, 17350572, 17428861, 21988832, 25517094]; PDHA1 (IntAct) [PMID 28877994]; PDLIM1 (IntAct) [PMID 28877994]; PDLIM2 (IntAct) [PMID 28877994]; PFDN1 (BioGRID) [PMID 22863883]; PFDN5 (BioGRID) [PMID 22863883]; PGD (IntAct) [PMID 28877994]; PGK1 (IntAct) [PMID 28877994]; PHB2 (IntAct) [PMID 28877994]; PHGDH (IntAct) [PMID 28877994]; PICALM (IntAct) [PMID 28877994]; PIK3C2A (IntAct) [PMID 28877994]; PLBD1 (IntAct) [PMID 28877994]; PLEKHA4 (BioGRID) [PMID 31091453]; PLEKHA7 (IntAct) [PMID 28877994]; PLEKHG3 (IntAct) [PMID 28877994]; PLIN3 (IntAct) [PMID 28877994]; PLS1 (IntAct) [PMID 28877994]; PLS3 (IntAct) [PMID 28877994]; PML (IntAct/BioGRID) [PMID 21988832]; PNN (IntAct) [PMID 28877994].
SH3GL1 interacts with POLDIP2 (IntAct) [PMID 28877994]; POLR1B (BioGRID) [PMID 35831314]; PON2 (IntAct) [PMID 28877994]; POTEE (IntAct) [PMID 28877994]; POU5F1 (BioGRID) [PMID 26687479]; PPA1 (IntAct) [PMID 28877994]; PPL (IntAct) [PMID 28877994]; PPME1 (IntAct) [PMID 28877994]; PPP1CA (IntAct) [PMID 28877994]; PPP1CB (IntAct) [PMID 28877994]; PPP1R12A (IntAct) [PMID 28877994]; PPP1R9B (IntAct) [PMID 28877994]; PPP2CB (IntAct) [PMID 28877994]; PPP2R1A (IntAct) [PMID 28877994]; PRB3 (IntAct/BioGRID) [PMID 32296183]; PRKACA (IntAct/BioGRID) [PMID 22863883, 28877994]; PRKAG1 (IntAct) [PMID 28877994]; PRKCSH (BioGRID) [PMID 35831314]; PRMT1 (IntAct/BioGRID) [PMID 17891136, 28877994]; PRMT5 (IntAct) [PMID 28877994]; PROCR (IntAct) [PMID 28877994]; PRPSAP2 (IntAct) [PMID 28877994]; PRR5 (HPRD) [PMID 15944398]; PRR5-ARHGAP8 (BioGRID) [PMID 32296183, 33961781]; PRSS8 (IntAct) [PMID 28877994].
SH3GL1 interacts with PSMB1 (IntAct/BioGRID) [PMID 32296183]; PSMC5 (IntAct) [PMID 28877994]; PSMC6 (IntAct) [PMID 28877994]; PSMD11 (IntAct) [PMID 28877994]; PSMD13 (IntAct) [PMID 28877994]; PSMD6 (IntAct) [PMID 28877994]; PSMD7 (IntAct) [PMID 28877994]; PTBP1 (IntAct) [PMID 28877994]; PTGES3L-AARSD1 (BioGRID) [PMID 22863883]; PTPRO (IntAct/BioGRID) [PMID 21900206]; PURA (IntAct) [PMID 28877994]; QARS1 (IntAct) [PMID 28877994]; QPRT (IntAct) [PMID 28877994]; RAB11A (BioGRID) [PMID 37232246]; RAB25 (BioGRID) [PMID 37232246]; RAD21 (BioGRID) [PMID 35831314]; RAE1 (IntAct) [PMID 28877994]; RAI14 (IntAct) [PMID 28877994]; RALBP1 (IntAct) [PMID 28877994]; RALY (IntAct) [PMID 28877994]; RAPH1 (IntAct/DIP) [PMID 25517094]; RARS1 (IntAct) [PMID 28877994]; RB1CC1 (IntAct) [PMID 20562859]; RBBP5 (IntAct) [PMID 28877994]; RBM4 (IntAct) [PMID 28877994].
SH3GL1 interacts with RCN1 (IntAct) [PMID 28877994]; RDX (IntAct) [PMID 28877994]; RECQL4 (BioGRID) [PMID 29229926]; REPS1 (IntAct) [PMID 28877994]; RFC4 (IntAct) [PMID 28877994]; RHEX (IntAct/BioGRID) [PMID 32296183]; RHOB (BioGRID) [PMID 34079125]; RIGI (BioGRID) [PMID 32513696]; RIN3 (IntAct/BioGRID) [PMID 32552912]; RNF43 (BioGRID) [PMID 34702444]; RNH1 (IntAct) [PMID 28877994]; RP2 (IntAct) [PMID 28877994]; RPA1 (BioGRID) [PMID 22863883]; RPL35A (BioGRID) [PMID 33961781]; RPL4 (IntAct) [PMID 28877994]; RPL5 (IntAct) [PMID 28877994]; RPL6 (IntAct) [PMID 28877994]; RPLP0 (IntAct) [PMID 28877994]; RPN1 (IntAct) [PMID 28877994]; RPN2 (BioGRID) [PMID 36168628]; RPRD1B (IntAct) [PMID 28877994]; RPSA (IntAct) [PMID 28877994]; RRBP1 (IntAct) [PMID 28877994]; RSPRY1 (IntAct) [PMID 28877994]; RTF2 (IntAct) [PMID 28877994].
SH3GL1 interacts with S100A2 (BioGRID) [PMID 33961781]; SAFB (IntAct) [PMID 28877994]; SCAMP5 (IntAct/BioGRID) [PMID 32296183]; SDC4 (IntAct) [PMID 28877994]; SEC13 (IntAct) [PMID 28877994]; SEC23A (IntAct) [PMID 28877994]; SEC23B (IntAct) [PMID 28877994]; SEC24C (IntAct) [PMID 28877994]; SEH1L (IntAct) [PMID 28877994]; SEMA7A (IntAct) [PMID 28877994]; SEPHS1 (IntAct) [PMID 28877994]; SEPTIN2 (IntAct) [PMID 28877994]; SEPTIN7 (IntAct) [PMID 28877994]; SEPTIN8 (IntAct/BioGRID) [PMID 21900206]; SERPINB1 (IntAct) [PMID 28877994]; SERPINH1 (IntAct) [PMID 28877994]; SET (IntAct) [PMID 28877994]; SETD1A (IntAct) [PMID 28877994]; SF1 (IntAct) [PMID 28877994]; SFPQ (IntAct) [PMID 28877994]; SGF29 (IntAct/BioGRID) [PMID 26186194, 28514442, 28877994, 33961781]; SGTA (IntAct) [PMID 28877994]; SH2D4A (IntAct/BioGRID/HPRD) [PMID 16189514, 19060904, 25416956, 32296183]; SH3D19 (HPRD) [PMID 14551139]; SH3GL2 (IntAct/BioGRID) [PMID 16115810, 21900206, 25416956, 26186194, 28514442, 33961781 and 1 more].
SH3GL1 interacts with SH3GL3 (IntAct/BioGRID/HPRD) [PMID 16115810, 16169070, 21900206, 26186194, 28514442, 33961781 and 1 more]; SH3GLB1 (BioGRID) [PMID 22863883]; SH3GLB2 (BioGRID) [PMID 22863883]; SH3KBP1 (BIND/IntAct) [PMID 11894095, 11894096, 28877994]; SHKBP1 (IntAct) [PMID 28877994]; SIPA1L3 (IntAct) [PMID 28877994]; SLBP (IntAct) [PMID 28877994]; SLC2A1 (IntAct) [PMID 28877994]; SLC2A3 (IntAct) [PMID 28877994]; SLC3A2 (IntAct) [PMID 28877994]; SMN1 (IntAct) [PMID 28877994]; SMN2 (IntAct) [PMID 28877994]; SMPDL3B (IntAct) [PMID 28877994]; SMTN (IntAct) [PMID 28877994]; SMTNL1 (BioGRID) [PMID 33961781]; SNRNP70 (IntAct) [PMID 28877994]; SNW1 (IntAct) [PMID 28877994]; SNX9 (IntAct) [PMID 28877994]; SOCS1 (IntAct/BioGRID) [PMID 32296183]; SORBS1 (IntAct) [PMID 28877994]; SORBS2 (IntAct) [PMID 28877994]; SORBS3 (IntAct) [PMID 28877994]; SORD (IntAct) [PMID 28877994]; SPECC1 (IntAct) [PMID 28877994]; SPECC1L (IntAct) [PMID 28877994].
SH3GL1 interacts with SPG21 (IntAct/BioGRID) [PMID 32296183]; SPINT1 (IntAct) [PMID 28877994]; SPTAN1 (IntAct) [PMID 28877994]; SPTBN1 (IntAct) [PMID 28877994]; SQSTM1 (IntAct) [PMID 28877994]; SRC (IntAct) [PMID 28877994]; SRGAP3 (IntAct) [PMID 25819436]; SRRM2 (IntAct) [PMID 28877994]; SRRT (IntAct) [PMID 28877994]; SSB (IntAct) [PMID 28877994]; SSR1 (IntAct) [PMID 28877994]; STARD10 (IntAct) [PMID 28877994]; STAU1 (BioGRID) [PMID 36232890]; STOML2 (IntAct) [PMID 28877994]; STON2 (IntAct) [PMID 28877994]; STRAP (IntAct) [PMID 28877994]; STUB1 (IntAct) [PMID 28877994]; STX17 (BioGRID) [PMID 33961781]; STX3 (IntAct) [PMID 28877994]; STXBP1 (IntAct) [PMID 31413325]; SUGP1 (IntAct) [PMID 28877994]; SUGT1 (IntAct) [PMID 28877994]; SYNCRIP (IntAct) [PMID 28877994]; SYNJ1 (IntAct/BioGRID/HPRD) [PMID 9238017, 10542231, 28877994]; SYNPO (IntAct) [PMID 28877994].
SH3GL1 interacts with TALDO1 (IntAct) [PMID 28877994]; TARDBP (IntAct) [PMID 28877994]; TBC1D2 (IntAct) [PMID 28877994]; TBC1D4 (IntAct) [PMID 28877994]; TBL1XR1 (IntAct) [PMID 28877994]; TBL2 (IntAct) [PMID 28877994]; TCEA1 (IntAct) [PMID 28877994]; TCOF1 (IntAct) [PMID 28877994]; TFG (IntAct) [PMID 28877994]; TFRC (IntAct) [PMID 28877994]; THG1L (IntAct/BioGRID) [PMID 22863883, 28877994]; THOC6 (IntAct) [PMID 28877994]; TIMM50 (IntAct) [PMID 28877994]; TJP1 (IntAct) [PMID 28877994]; TJP2 (IntAct) [PMID 28877994]; TJP3 (IntAct) [PMID 28877994]; TMEM43 (IntAct) [PMID 28877994]; TMOD1 (IntAct) [PMID 28877994]; TMOD3 (IntAct) [PMID 28877994]; TMPO (IntAct) [PMID 28877994]; TNKS1BP1 (IntAct) [PMID 28877994]; TNRC6A (IntAct) [PMID 28877994]; TNRC6B (IntAct) [PMID 28877994]; TOM1 (IntAct) [PMID 28877994]; TOMM40 (IntAct) [PMID 28877994].
SH3GL1 interacts with TP53RK (BioGRID) [PMID 22863883]; TPM1 (IntAct) [PMID 28877994]; TPRKB (BioGRID) [PMID 22863883]; TPTE2 (IntAct/BioGRID) [PMID 28514442, 28675297, 33961781]; TRIM28 (IntAct) [PMID 28877994]; TRIM67 (BioGRID) [PMID 36215168]; TRIOBP (IntAct) [PMID 28877994]; TRIP4 (BioGRID) [PMID 27684187]; TRMT10A (BioGRID) [PMID 22863883]; TTC1 (BioGRID) [PMID 22863883]; TUBA1B (IntAct) [PMID 28877994]; TUFM (IntAct) [PMID 28877994]; TULP3 (BioGRID) [PMID 33187986]; TWF1 (IntAct) [PMID 28877994]; TWF2 (IntAct) [PMID 28877994]; UACA (IntAct) [PMID 28877994]; UBB (IntAct) [PMID 28877994]; UBXN1 (IntAct) [PMID 28877994]; UNC45A (IntAct) [PMID 28877994]; USP5 (IntAct) [PMID 28877994]; USP7 (IntAct) [PMID 28877994]; VASP (BioGRID) [PMID 34079125]; VCL (IntAct/BioGRID) [PMID 28877994, 34079125]; VCP (IntAct) [PMID 28877994]; VIL1 (IntAct) [PMID 28877994].
SH3GL1 interacts with VIM (IntAct/BioGRID) [PMID 21900206, 34079125]; VPS26A (IntAct) [PMID 28877994]; VPS37B (IntAct) [PMID 28877994]; VPS37C (IntAct/BioGRID) [PMID 25416956, 32296183]; VTA1 (IntAct) [PMID 28877994]; WDR1 (IntAct) [PMID 28877994]; WDR18 (IntAct) [PMID 28877994]; WDR5 (IntAct) [PMID 28877994]; WDR77 (IntAct) [PMID 28877994]; WDR82 (IntAct) [PMID 28877994]; XRCC1 (IntAct) [PMID 28877994]; XRCC5 (IntAct) [PMID 28877994]; XRCC6 (IntAct) [PMID 28877994]; XRN1 (IntAct) [PMID 28877994]; XRN2 (IntAct) [PMID 28877994]; YAP1 (IntAct) [PMID 28877994]; YBX1 (IntAct) [PMID 28877994]; YES1 (IntAct) [PMID 28877994]; YWHAE (IntAct) [PMID 28877994]; YWHAG (IntAct/BioGRID) [PMID 36931259]; YWHAH (IntAct/BioGRID) [PMID 36931259]; YWHAZ (IntAct/BioGRID) [PMID 21900206]; ZBED1 (IntAct) [PMID 28877994]; ZBTB2 (BioGRID) [PMID 33961781]; ZCCHC3 (IntAct) [PMID 28877994].
SH3GL1 interacts with ZNF703 (IntAct) [PMID 28877994]; ZRANB1 (BioGRID) [PMID 35944360].